HMDB Metabolites of Enzymes
Organism: Homo sapiens
Source: Harmonizome
Biomolecular interactions between metabolites and proteins, such as processing enzymes, curated from literature

Ciprofloxacin: ABCB1, CYP1A2, CYP3A4, CYP3A5, CYP3A7, TOP2A
  A quinolone that is quinolin-4(1H)-one bearing cyclopropyl, carboxylic acid, fluoro and piperazin-1-yl substituents at positions 1, 3, 6 and 7, respectively. (Chemical Entities of Biological Interest Ontology, CHEBI_100241)
Cob(I)alamin: MMAB, MTR, MTRR
  A cobalamin in which the central cobalt atom has an oxidation state of +1. (Chemical Entities of Biological Interest Ontology, CHEBI_15982)
Olopatadine: CYP3A4, HRH1, S100A1, S100A2, S100B
CDP-DG(18:1(9Z)/20:4(8Z,11Z,14Z,17Z)): CDIPT, CDS1, CDS2, PGS1
LysoPE(0:0/18:3(6Z,9Z,12Z)): ENPP2
Primaquine: CYP1A1, CYP1A2, CYP1B1, CYP2D6, CYP3A4, NQO2
  A N-substituted diamine that is pentane-1,4-diamine substituted by a 6-methoxyquinolin-8-yl group at N(4) position. It is a drug used in the treatment of malaria and Pneumocystis pneumonia. (Chemical Entities of Biological Interest Ontology, CHEBI_8405)
Norethindrone: ABCB1, CYP2C19, CYP3A4, CYP3A5, CYP3A7, PGR
Citalopram propionic acid: AOX1
  A benzene that has formula C18H14FNO3. (Chemical Entities of Biological Interest Ontology, CHEBI_80605)
N-Acetylmuramoyl-Ala: PGLYRP1, PGLYRP2, PGLYRP3, PGLYRP4
Tetrabenazine: CYP2D6, SLC18A2
Naphazoline: ADRA1A, ADRA2A
Apraclonidine: ADRA1A, ADRA2A
  An imidazoline compound having a 4-amino-2,6-dichloroanilino group at the 2-position. (Chemical Entities of Biological Interest Ontology, CHEBI_2788)
2-Keto-glutaramic acid: KYAT1, NIT2
Diadenosine triphosphate: FHIT
Erythrityl Tetranitrate: NPR1, NPR2
Cefaclor: MPO, SLC15A1, SLC15A2
  A cephalosporin bearing chloro and (R)-2-amino-2-phenylacetamido groups at positions 3 and 7, respectively, of the cephem skeleton. (Chemical Entities of Biological Interest Ontology, CHEBI_3478)
Oxaprozin: CYP2C9, PTGS1, PTGS2
Meclizine: CYP1A2, HRH1
Nilutamide: AR, CYP2C19, CYP2C8, CYP2C9, POR
Bupranolol: ADRB1, ADRB2, ADRB3
LysoPE(22:5(4Z,7Z,10Z,13Z,16Z)/0:0): ENPP2
N-Acetylhistamine: QPCT
  A member of the class of acetamides that is acetamide comprising histamine having an acetyl group attached to the side-chain amino function. (Chemical Entities of Biological Interest Ontology, CHEBI_28483)
Escitalopram: CYP2D6, CYP3A4, SLC6A4
Procyclidine: CHRM1, CHRM2, CHRM3, CHRM4
Trimethoprim: ABCB1, CYP2C8, CYP2C9, CYP3A4, DHFR, TYMS
  An aminopyrimidine antibiotic whose structure consists of pyrimidine 2,4-diamine and 1,2,3-trimethoxybenzene moieties linked by a methylene bridge. (Chemical Entities of Biological Interest Ontology, CHEBI_45924)
PG(18:3(9Z,12Z,15Z)/22:6(4Z,7Z,10Z,13Z,16Z,19Z)): LPGAT1
Pyrimethamine: CYP2C8, CYP2C9, CYP2D6, DHFR
Nonoxynol-9: PTGS2
Sufentanil: CYP3A4, OPRD1, OPRK1, OPRM1
  An anilide resulting from the formal condensation of the aryl amino group of 4-(methoxymethyl)-N-phenyl-1-[2-(2-thienyl)ethyl]piperidin-4-amine with propanoic acid. (Chemical Entities of Biological Interest Ontology, CHEBI_9316)
LysoPE(0:0/20:3(8Z,11Z,14Z)): ENPP2
